Gene list: GOBP_REGENERATION
Species: Mus musculus
Database: MSigDB 2026.2.Mm, GO biological process
Description: regeneration
Exact source: GO:0031099

Members (238):
9630013A20Rik, Abcb1a, Abcb1b, Abcc1, Abcg2, Abhd17a, Ace, Adam17, Adh1, Adm, Akirin1, Angpt2, Anxa1, Apoa1, Apoa2, Apoa4, Apoa5, Apod, Apoh, Ascl3, Atic, Aurka, B4galnt2, Baat, Bak1,
Bcl2, Bcl9, Bdnf, Bex1, Bin3, Braf, Cad, Capn3, Car3, Ccl2, Ccn3, Ccna2, Ccnb1, Ccnd1, Cd36, Cd81, Cd9, Cdkn1a, Cdkn1b, Cebpb, Cers2, Cflar, Chl1, Cldn1, Cntf,
Col6a1, Cpq, Cpt1a, Csnk2a1, Cspg5, Ctnna1, Cxcl12, Cxcl5, D130043K22Rik, Dag1, Dhfr, Diaph1, Diaph2, Dicer1, Dmd, Dusp10, Dysf, Egfr, Enpp1, Epha4, Eppk1, Erbb2, Erbb4, Ezh1, Ezh2,
F7, Fas, Fbxw10, Fgf10, Fignl2, Fkbp1b, Fkrp, Flna, Folr1, Fzd7, Fzd9, Gap43, Gas6, Gata1, Gata4, Gfap, Gfer, Ggt1, Gja1, Gjd4, Gli1, Gli3, Gnat1, Gnat2, Gpx1,
Grn, Gstp1, Hdgfl2, Hgf, Hmox1, Hopx, Ifrd1, Igf1, Igf1r, Igf2r, Igfbp1, Igsf10, Ihh, Il10, Il6, Inpp5f, Isl1, Itpr1, Jak2, Jun, Klf4, Klf5, Kpna1, Kremen1, Lamb2,
Large1, Lgr6, Lif, Lifr, Lrig2, Lrp1, Mag, Map1b, Map2k1, Map2k2, Map4k4, Mapk1, Mapk14, Mapk8ip3, Matn2, Mcub, Mdk, Med1, Mir489, Mir675, Mir682, Mmp2, Mstn, mt-Cytb, Mtr,
Mustn1, Myf6, Mymk, Mymx, Myod1, Myoz1, Ndel1, Nefh, Nefl, Neo1, Nfib, Nfix, Ninj1, Ninj2, Notch1, Nr0b2, Nrep, Nrg1, Ntrk3, Omg, P2rx5, Pax7, Pcna, Pdx1, Phb1,
Plau, Plg, Pnpt1, Postn, Ppard, Prrx1, Ptch1, Pten, Ptgfrn, Ptn, Ptpn12, Ptprf, Ptprs, Ptpru, Pum2, Rap1a, Reg1, Rgma, Rpl32, Rps15, Rtca, Rtn4, Rtn4r, Rtn4rl1, Rtn4rl2,
Scarf1, Selenon, Serpina10, Serpine1, Slc22a4, Slc22a5, Slc7a5, Slco1a6, Snhg15, Sox15, Spaar, Srsf5, Stk24, Stx11, Sulf2, Synb, Tarbp2, Tat, Tgfb1, Thy1, Tmem18, Tmem182, Tnc, Tnr, Top1,
Trpv1, Tspo, Ucp2, Ulk1, Upf2, Vps54, Vtn, Wnt1, Wnt10b, Wnt7a, Xirp1, Xylt1, Yap1
